18713946-TableS3
Homo sapiens, Harmonizome dataset GeneSigDB Published Gene Signatures

Study: PMID:18713946
Link: http://genesigdb.org/genesigdb/signaturedetail.jsp?signatureId=18713946-TableS3
Set type: PubMedID
Association: gene-PubMedID associations by PubMedID of publication reporting gene signature
Measurement: association by data aggregation

Genes (631):
ABAT, ACSS1, ACYP1, ADCY7, ADGRD1, AFF1, AFF3, AFG2A, AFG2B, AGPAT4, AJUBA, AK1, AKAP13, AKAP8L, ALDH5A1, ALKBH7, AMPD3, ANAPC15, ANKRD13C, ANKRD13C-DT, ANXA7, APBB2, ARF6, ARFGEF3, ARHGAP24,
ARHGEF2, ARHGEF7, ARID5B, ARL4C, ARL6IP6, ARSB, ASB7, ASH1L, ATAD2, ATAD2B, ATF2, ATF7IP, ATF7IP2, ATG7, ATOSA, ATPAF1, ATRX, AUNIP, AUTS2, BACE2, BBX, BID, BIRC5, BLM, BMAL2,
BMP2K, BNIP1, BORCS7, BRAF, BRCA1, BRD7, BRMS1L, BTG2, C11orf71, C17orf58, C18orf54, C1GALT1C1, C1orf53, C3orf62, C5orf24, C5orf34, C9orf40, CACNA1A, CACUL1, CALML4, CAMSAP1, CARD6, CASD1, CASP1, CASP7,
CBS, CCAR1, CCDC15, CCDC28A, CCDC50, CCDC91, CCNB1, CCNE2, CCNG2, CCS, CCT8, CD37, CD52, CD59, CDC25A, CDC37L1, CDC50A, CDC6, CDCA3, CDCA5, CDCA7, CDK8, CDKN1A, CDKN3, CDR2,
CDT1, CEACAM1, CENPF, CENPK, CENPN, CENPQ, CENPU, CEP152, CEP41, CEP55, CFLAR, CHAC1, CHAF1A, CHAF1B, CHD2, CHD9, CHN2, CHORDC1, CIBAR1, CKLF, CLCN5, CLGN, CLMB, CNOT4, COMMD10,
COMMD8, CPAP, CPEB4, CPOX, CPT1B, CREBL2, CRIPT, CRTC3, CSNK1A1, CTH, CTNNAL1, CTSS, CUL3, CUL5, CYB5B, CYBA, CYCS, CYSLTR1, DDX17, DDX3X, DDX59, DEDD, DENND3, DEPDC1, DFFB,
DIAPH3, DMAC1, DNAAF5, DNAJB4, DNAJC9, DNASE1, DPYSL2, DTL, DUS4L, DUSP21, DUT, E2F2, E2F7, E2F8, EAF1, EBP, ECT2, EDEM3, EGR1, EID1, EID2B, EIF2S1, EIF4A2, EIF4E, ELP4,
EOLA1, EPSTI1, ERICH1, ESD, ETNK1, EVI2A, EVL, EXO1, EXOC4, EXOSC8, EXT1, EZH2, FAM81A, FANCA, FANCD2, FBXO31, FBXO43, FBXW2, FCER1G, FCHO2, FCRL5, FEN1, FER, FGD4, FIRRM,
FKBP15, FKBP1A, FNBP1, FNDC3B, FRAT2, FRYL, FZD6, GABARAPL1, GABPB2, GALNT7, GCC1, GCLM, GGA1, GID4, GKAP1, GLIPR1, GLMP, GLUL, GMDS, GMNN, GNAQ, GNS, GOPC, GPALPP1, GPATCH11,
GPR180, GRAP, GRIN2B, GSTK1, GTSE1, H2AC11, H2AC6, H2BC12, H2BC4, H2BC5, H2BC8, H3C10, H3C4, H4C8, HCAR3, HELLS, HEMK2, HERPUD2, HIVEP2, HLA-DQA1, HLA-DQB1, HLA-DRB1, HP1BP3, HSD17B6, HSF2BP,
HSPA14, HSPA8, IFI44, IFI44L, IFIT1, IFIT2, IFIT3, IFIT5, IGF2R, IKZF2, IL10RA, IL12RB1, IL6ST, ILRUN, IMPA2, ING3, INHBE, INKA2, INPP5F, INTS4, ISG15, ITGAV, ITGB3BP, ITPR2, JMJD1C,
KAT6B, KCNIP3, KCNK12, KIAA1191, KIF14, KIF21B, KIF2C, KIFAP3, KIFBP, KLHL2, KLHL24, KLRC3, KLRC4, KMT2C, KMT5B, KNL1, KPNA4, KPNB1, LAMC1, LATS1, LCOR, LGALS8, LNPEP, LONP2, LOXL2,
LPIN1, LPXN, LRCH3, LRP10, LRP11, LRP8, LRRC41, LRRCC1, LY86, LYPLAL1, MALAT1, MAML2, MAP2K5, MAPK13, MBNL2, MCAM, MCM10, MCM4, MCUR1, MEF2A, MEF2C, MEGF8, METTL4, MFAP3, MFHAS1,
MIA2, MKI67, MKLN1, MLLT10, MLLT3, MND1, MOAP1, MORC2, MOSMO, MOXD1, MPEG1, MPP2, MR1, MRAS, MS4A7, MSMO1, MTFR2, MTHFD2L, MTUS1, MVB12A, MXD4, MYBL1, MYCBP, MYL5, MYLIP,
MYO1F, NANOS1, NAPSB, NASP, NCAPG, NCAPG2, NCAPH, NCOA1, NDC1, NDUFA5, NDUFB1, NDUFS4, NECAP1, NFAT5, NFYB, NINJ2, NIPSNAP3B, NMRK1, NPAS1, NPL, NPTN, NREP, NRF1, NSD2, NSMAF,
NUF2, NUFIP1, NUMB, NUS1, OGA, OLFML1, OPN3, OR52D1, ORMDL1, OSBPL11, OXR1, OXTR, P2RY10, PALLD, PAQR8, PASK, PBK, PBLD, PBXIP1, PCMTD1, PCYOX1, PDCD4, PDE4DIP, PDLIM5, PEX1,
PGAP1, PGLS, PGM2, PHF11, PHF19, PIGM, PIK3CA, PILRA, PLAAT4, PLCXD2, PLD4, PLK3, PLK4, PLXNC1, PMAIP1, PMCH, POLE2, POLQ, POLR3G, PPA2, PRDX2, PRICKLE1, PRKACB, PRPF38A, PRPS2,
PRXL2A, PRXL2B, PSAP, PSAT1, PSMA3, PSMC3IP, PSPC1, PTBP2, PTGS1, PTPRE, PTPRS, R3HDM2, RAB33A, RAB5IF, RAD18, RALGPS2, RANBP9, RAPGEF2, RBL2, RBM25, REEP4, RFC2, RFC3, RFC4, RFK,
RGS8, RHOU, RICTOR, RIPK1, RIT1, RLF, RMI2, RNASE6, RNASEH2B, RNASET2, RND1, RNF125, RPIA, RPS6KA2, RSPRY1, S100A4, S100PBP, SAAL1, SACS, SAMD9, SAMD9L, SANBR, SCARB2, SCFD1, SCRN3,
SDF2L1, SEC22A, SEC61A2, SELENOW, SENP7, SERBP1, SERF1A, SESN1, SETD5, SETD9, SF3A1, SFXN1, SGO2, SGSH, SIDT1, SKP2, SLAIN2, SLAMF7, SLC16A7, SLC17A5, SLC1A4, SLC24A1, SLC25A53, SLC26A11, SLC2A11,
SLC31A1, SLC35F5, SLC38A1, SLC41A2, SLC66A3, SLC7A11, SLC7A5, SLCO2B1, SLFN5, SMAD5, SMCO4, SMIM8, SNRPN, SOX5, SP100, SP110, SPINK2, SQSTM1, SRGAP2, SSU72, SSX2IP, ST20-AS1, STAT1, STIL, STK17B,
STK39, STRIP2, STX16, STX3, STX6, SULT1A4, SUV39H2, TAF5, TAPBP, TAS2R14, TBC1D15, TCF12, TGDS, TGOLN2, THAP2, THBS3, TICRR, TIFA, TIMM17A, TIPE2, TKT, TLK2, TLR1, TLR4, TLR9,
TMED6, TMEM107, TMEM156, TMEM165, TMEM59, TMEM64, TMEM65, TMPO, TNFRSF17, TNFSF10, TNKS, TNRC6B, TOPBP1, TOR1AIP1, TP53I3, TRA2A, TRIM11, TRIM22, TRIM38, TRIM73, TRIO, TRPM4, TSC22D1, TSLIG3A, TSPAN3,
TSPAN31, TSPYL1, TTC17, TTC3, TTC7A, TTN, TXNIP, UBE2D3, UBE2H, UBE2W, UQCRC2, USP1, USP25, USP48, USP53, USP9Y, VAPA, VPS13B, VPS13C, VPS50, WASHC4, WASL, WDHD1, WDR33, WDR37,
WNT3, WTAP, WWC3, XRCC4, YPEL5, ZBTB1, ZBTB10, ZBTB20, ZBTB4, ZDHHC20, ZDHHC3, ZMAT1, ZMAT3, ZMYND11, ZNF236, ZNF254, ZNF346, ZNF407, ZNF420, ZNF513, ZNF519, ZNF532, ZNF567, ZNF573, ZNF638,
ZNF655, ZNF711, ZNF718, ZNF780A, ZNF782, ZNRF1
